# Pim2/PIM2

Organism: Homo sapiens
Source: PTMsigDB
Category: kinase substrate sites curated by PhosphoSitePlus

Substrates and sites (11):
- PRKAA1 (protein kinase AMP-activated catalytic subunit alpha 1): S467
- HSF1 (heat shock transcription factor 1): T120
- CDKN1A (cyclin dependent kinase inhibitor 1A): T145; S146
- PKM (pyruvate kinase M1/2): T454
- PFKFB3 (6-phosphofructo-2-kinase/fructose-2,6-biphosphatase 3): S478
- IRS1 (insulin receptor substrate 1): S1101
- STAT5B (signal transducer and activator of transcription 5B): S731
- FBP1 (fructose-bisphosphatase 1): S144
- PSMD2 (proteasome 26S subunit ubiquitin receptor, non-ATPase 2): S361
- HK2 (hexokinase 2): T473
- MYC (MYC proto-oncogene, bHLH transcription factor): S293
